Gene set: Blepharitis
Species: Homo sapiens
Database: Harmonizome dataset DisGeNET Gene-Disease Associations
Description: An eyelid disease that is characterized by often chronic inflammation of the eyelid, generally the part where eyelashes grow. (Human Disease Ontology, DOID_9423)
Link: https://www.disgenet.org/browser/0/1/0/C0005741
Set type: disease
Association: gene-disease associations curated from genetic association studies
Measurement: genetic association by data aggregation from genome-wide association and other genetic association studies

Genes (54):
- ERCC3 (ERCC excision repair 3, TFIIH core complex helicase subunit)
- STAT1 (signal transducer and activator of transcription 1)
- GNAQ (G protein subunit alpha q)
- PSIP1 (PC4 and SRSF1 interacting protein 1)
- LTB4R (leukotriene B4 receptor)
- WIPF1 (WAS/WASL interacting protein family member 1)
- NIPBL (NIPBL cohesin loading factor)
- ERCC4 (ERCC excision repair 4, endonuclease catalytic subunit)
- TBX4 (T-box transcription factor 4)
- NHP2 (NHP2 ribonucleoprotein)
- ST14 (ST14 transmembrane serine protease matriptase)
- PLCD1 (phospholipase C delta 1)
- CST6 (cystatin E/M)
- ERCC5 (ERCC excision repair 5, endonuclease)
- MMP9 (matrix metallopeptidase 9)
- GJB6 (gap junction protein beta 6)
- TRAF3IP2 (TRAF3 interacting protein 2)
- PARN (poly(A)-specific ribonuclease)
- LACRT (lacritin)
- WAS (WASP actin nucleation promoting factor)
- WRAP53 (WD repeat containing antisense to TP53)
- KMT2A (lysine methyltransferase 2A)
- MMP1 (matrix metallopeptidase 1)
- UROS (uroporphyrinogen III synthase)
- TP63 (tumor protein p63)
- APOE (apolipoprotein E)
- SMC1A (structural maintenance of chromosomes 1A)
- SLC39A4 (solute carrier family 39 member 4)
- XPC (XPC complex subunit, DNA damage recognition and repair factor)
- ERCC2 (ERCC excision repair 2, TFIIH core complex helicase subunit)
- MBTPS2 (membrane bound transcription factor peptidase, site 2)
- IL4 (interleukin 4)
- NOP10 (NOP10 ribonucleoprotein)
- SETD5 (SET domain containing 5)
- PIGN (phosphatidylinositol glycan anchor biosynthesis class N)
- USB1 (U6 snRNA biogenesis phosphodiesterase 1)
- PKP1 (plakophilin 1)
- REV3L (REV3 like, DNA directed polymerase zeta catalytic subunit)
- XPA (XPA, DNA damage recognition and repair factor)
- DDB2 (damage specific DNA binding protein 2)
- HDAC8 (histone deacetylase 8)
- CX3CL1 (C-X3-C motif chemokine ligand 1)
- TINF2 (TERF1 interacting nuclear factor 2)
- DKC1 (dyskerin pseudouridine synthase 1)
- RAD21 (RAD21 cohesin complex component)
- PLXND1 (plexin D1)
- ADAM17 (ADAM metallopeptidase domain 17)
- GATA1 (GATA binding protein 1)
- TERT (telomerase reverse transcriptase)
- CTC1 (CST telomere replication complex component 1)
- SMC3 (structural maintenance of chromosomes 3)
- MSMO1 (methylsterol monooxygenase 1)
- RTEL1 (regulator of telomere elongation helicase 1)
- COL7A1 (collagen type VII alpha 1 chain)
